Gene list: regulation of turning behavior involved in mating (GO:0061094)
Species: Caenorhabditis elegans
Database: WormEnrichr library Coexpression Predicted GO Biological Process 2018
Set type: genes predicted for the term from their co-expression with genes already linked to it

Genes (200):
snt-1, flp-8, gpa-7, egl-47, nca-2, sng-1, unc-43, dyn-1, mgl-3, nlp-12, egl-36, npr-1, gar-2, kcnl-2, tpa-1, dop-1, ceh-23, lgc-46, cab-1, M03C11.1, K09E9.4, ckr-2, rbf-1, syd-1, flp-9,
ceh-24, unc-17, lgc-38, mod-1, F10E7.9, daf-37, cpna-5, daf-5, aex-2, flp-16, olrn-1, lgc-39, unc-64, cpna-4, gbb-2, dop-5, twk-29, ins-17, gpa-3, gpa-2, sol-1, unc-14, tbc-16, acr-2, ubc-21,
egl-23, npr-18, snn-1, unc-103, hif-1, trp-1, glr-3, aex-3, F43C9.2, unc-79, unc-13, snt-3, flp-3, dgk-1, cal-4, flp-22, unc-41, abts-3, mec-18, scd-2, lgc-58, saeg-1, unc-80, flp-17, unc-104,
gpcp-1, acy-2, K11H12.9, npr-3, ccb-1, ser-7, snet-1, deg-3, flp-1, gnrr-4, cmk-1, pde-4, camt-1, rab-3, qui-1, ida-1, unc-18, twk-43, eat-4, lgc-56, npr-16, cha-1, nlp-7, tom-1, ser-2,
ncx-4, rga-6, sbt-1, pde-3, marc-5, kin-1, F54C9.7, ser-4, nlp-1, gcy-15, egl-3, klu-2, cdka-1, cho-1, dop-2, snt-7, flp-7, trp-2, flp-21, npr-27, lron-14, cwp-5, madd-4, cka-2, rimb-1,
avr-14, aex-6, pdfr-1, lgc-41, mec-1, sta-1, unc-77, kcc-2, ptl-1, glr-5, odr-3, daf-38, kvs-1, ubc-17, glc-3, trk-1, flp-12, acr-12, capa-1, lite-1, egl-21, lgc-57, tax-6, tbc-8, unc-47,
lgc-50, cat-1, flp-18, kin-2, rab-37, tag-180, flp-13, pde-1, slo-2, snt-4, clip-1, irk-1, nhr-6, mgl-2, klu-1, twk-7, twnk-1, mec-4, jnk-1, flp-20, tyra-3, F21D12.3, mec-17, gbb-1, dkf-2,
lgc-35, npr-28, unc-7, lgc-37, gar-1, nlp-14, unc-25, twk-17, flp-11, plc-1, acr-19, egl-2, unc-58, aat-5, mec-9, gpa-14, lgc-30, unc-2, ckk-1, amt-3, odr-10, mec-7, unc-9, dop-3, unc-10
